# GSX2 (GS homeobox 2)

Organism: Homo sapiens
Source: ChEA3 tissue library, breast
Content: genes co-expressed with the factor in samples of this tissue

Co-expressed genes (300):
BHLHA9, OR7E66P, OR8A3P, CTC-479C5.6, RP11-408E5.6, RP11-679I18.4, RP11-3L10.3, AC018717.2, RP11-137P24.5, CFAP144P2, RP11-419L9.1, FBLL1, RP11-97O12.3, OR4C1P, ATP6V0E1P2, FAM25EP, RP11-405F3.2, OR8A2P, RP11-173E2.1, RPSAP57, MBD3L4, HNRNPA1P20, KHDC1P1, MTND4LP24, IHH,
TAAR6, XTBD1P2, ZNF861P, HDGFL1, OR10C1, A3GALT2, RP11-49K24.5, OR10AD1, MTCO1P35, LYZL1, HNRNPA1P35, OR6D1P, OR5AU1, CEACAMP6, MLNR, FAM90A11, HES3, HNRNPA1P2, OR5P3, RP11-710E1.1, PROP1, PRAMEF8, PITX2, RPS3P7, GSTA10P,
FAM181A, RBAK-RBAKDN, AC023908.1, OR7E104P, SLC25A45, UGT1A2P, RP11-18B16.1, MAGEB18, LONRF2P2, GDF6, UCN3, PNMA6A, CRTC2, RP11-941H19.1, RP4-631H13.5, SHISA6, OR10R3P, MBD3L3, GPX5, PSMC1P4, ZNHIT1P1, SLC32A1, INO80B, RPL5P7, PRSS3P3,
ZIC3, RP1-292L20.2, OR4C49P, XXBAC-B33L19.15, AE000658.25, NUTF2P8, HNRNPA3P7, ADAM20P3, RP11-790I12.6, OR1N2, OR6C1, OR7E83P, RP11-107G24.3, AC007394.3, CH17-184J24.1, RP3-465N24.5, KIF5A, CDK7P1, RP11-812D23.1, SMPD4P2, TRBV12-3, IQCC, OR56A3, CRIPTOP5, VDR,
OR2L5, RP11-693J15.3, RPL12P10, OR6E1P, RP11-64K12.1, HNRNPA1P51, HNRNPA1P4, U40455.1, DUS2, RP11-53I6.1, MRGPRE, RP11-22C11.1, SYNDIG1, HHATL, NACAP7, OR5M2P, RP11-851M3.1, LIN9, RP11-10G12.2, TRIM62, SPATA31A1, OR7E41P, RP11-19N8.2, KRT8P43, RP11-5A11.1,
RP11-565J7.1, NXF3, OR4A1P, GUSBP4, SLC6A13, RP11-500M8.6, RP11-158I3.1, OR8B9P, SPCS2P3, MTND1P28, MIA-RAB4B, CYP11B1, PRAMEF6, GIT2, OR52M1, RBM22P6, PRAMEF22, IGKV1OR-2, IFNA7, MYH7B, TGIF2P1, CTRB1, LRFN2, CRNN, CTD-2224J9.8,
RP11-568J23.1, ATP2A3, HNRNPLP1, RP11-411B10.8, AC011406.2, FKBP4P6, C6orf47, GNB3, AP000361.2, CTB-88F18.2, MTND2P14, RPRML, SYNDIG1L, GAPDHP26, TPO, FAM32BP, RP11-288K12.1, RP11-163O19.8, AC006483.5, MSANTD2P1, DNM1P31, GPR31, RPSAP2, CACNG7, RPSAP14,
TLR12P, RP5-994D16.12, C8G, SNX6P1, SSTR3, CACNG2, HOXA2, TMEM222, RP11-388K12.3, PPP1R14D, PRAMEF18, ADORA3, BNIP3P39, TMEM178A, MUS81, ST8SIA3, TUBBP1, AC004159.1, USP17L13, U82695.5, RNASE9, SPEG, SPATA31A3, RP11-89K11.1, SUMO2P14,
THAP12P9, SNAP91, ATXN7L3, TUBB8P4, AP000357.4, B3GAT2, EID2B, TEKT2, ZNF589, FAM90A26, NOXRED1, GZMH, GGTLC2, SDR9C7, SNAP23P1, PRAMEF5, SPMIP3, IGKV1OR9-2, NPHS1, TRBV7-9, GLS2, HLA-H, PSMD4P1, ZXDA, OR8A1,
PPP1R17, FTLP1, OR7C1, DCAF12L2, ZNF750, IGKV3D-31, HOXA9, ARK2C, MTND4P5, GTPBP1, SIAH1, RP11-190C22.1, ACTR3BP3, SLC45A4, RPL9P25, MTND5P15, TSLIG2, DNM1P30, TNRC18P3, UROD, RP11-140L24.3, VN1R96P, RP11-403I13.4, MESP2, KRT32,
ANAPC1P1, RP11-163O19.11, GAREM2, CDIPT, UBOX5, PHEX, CH507-154B10.3, CTD-2102P23.1, AC098826.4, GALNT8, PPIAP33, ZIC4, MAPK10, STAR, NHERF4, RP11-22N12.2, TUBBP9, KLHL10, SMIM43, C1QTNF2, CH17-13I23.3, USP24P1, RPL23AP76, RPS15AP40, OR4K3,
PPIAP3, NUS1P1, RARB, RP11-536P16.5, TRBV26OR9-2, CASQ2, AKR1C6P, RP11-69H7.2, FGF17, PRAMEF27, ARL4AP2, GRK5, SPAG11B, RP11-289K10.1, RP11-346I3.2, RP3-499B10.3, PAX4, SCGB2B2, AQP6, GML, RP11-75A9.3, GUSBP12, RPL13AP23, NR0B1, ZXDB
